regulation of GTP binding
Homo sapiens, miEAA, miRPathDB GO Biological process mature

microRNAs (2):
- hsa-miR-199a-3p
- hsa-miR-21-5p
